Organism: Dictyostelium discoideum
Source: Gene Ontology annotations
Aspect: biological process
Evidence codes: IBA biological aspect of ancestor

Genes annotated directly (1):
- lig1 (DNA ligase I): involved in, IBA

GO term: Okazaki fragment processing involved in mitotic DNA replication
Any DNA replication, Okazaki fragment processing that is involved in mitotic cell cycle DNA replication.
Identifier: GO:1903461
Synonyms: DNA replication, Okazaki fragment processing involved in DNA replication involved in S phase involved in mitotic cell cycle; DNA replication, Okazaki fragment processing involved in DNA replication involved in S-phase involved in mitotic cell cycle; DNA replication, Okazaki fragment processing involved in mitotic nuclear cell cycle DNA replication
Parent terms: is a DNA replication, Okazaki fragment processing; is a mitotic cell cycle process; part of mitotic DNA replication
